Organism: Xenopus tropicalis
Source: Gene Ontology annotations
Aspect: molecular function
Evidence codes: IEA electronic annotation

Genes annotated directly (2):
- spata6l (spermatogenesis associated 6-like): enables, IEA
- spata6 (spermatogenesis associated 6): enables, IEA

GO term: myosin light chain binding
Binding to a light chain of a myosin complex.
Identifier: GO:0032027
Parent terms: is a myosin binding
